GO0007586 digestion
Homo sapiens, miEAA, miRWalk GO mature

microRNAs (23):
hsa-miR-92b-3p hsa-miR-148a-3p hsa-miR-215-5p hsa-miR-23a-3p hsa-miR-296-3p hsa-miR-148b-3p hsa-miR-122-5p hsa-miR-145-5p hsa-miR-26b-5p hsa-miR-335-5p hsa-miR-25-3p hsa-miR-1-3p hsa-miR-98-5p hsa-let-7f-5p hsa-miR-421 hsa-miR-10a-5p hsa-miR-193b-3p hsa-miR-378a-5p hsa-let-7b-5p hsa-miR-425-3p hsa-miR-9-5p hsa-miR-192-5p hsa-miR-24-3p
